Organism: Mus musculus
Source: miEAA, miRPathDB GO Biological process mature

microRNAs (8):
mmu-miR-222-3p mmu-miR-206-3p mmu-miR-135a-5p mmu-miR-582-5p mmu-miR-135b-5p mmu-miR-2861 mmu-miR-682 mmu-miR-532-5p

microRNA set: protein modification by small protein conjugation
